microRNA set: Eln
Species: Mus musculus
Database: miEAA, miRTarBase mature

microRNAs (6):
mmu-miR-15a-5p mmu-miR-1894-5p mmu-miR-29a-3p mmu-miR-29b-3p mmu-miR-3473c mmu-miR-497a-5p
